# pdgfr

Organism: Homo sapiens
Source: Harmonizome dataset GeneRIF Biological Term Annotations
Set type: biological term
Association: gene-biological term associations from literature-supported statements describing functions of genes
Measurement: association by literature curation

Genes (25):
- MMP14 (matrix metallopeptidase 14)
- ITGAV (integrin subunit alpha V)
- CSK (C-terminal Src kinase)
- MET (MET proto-oncogene, receptor tyrosine kinase)
- IGF1R (insulin like growth factor 1 receptor)
- ETV6 (ETS variant transcription factor 6)
- NF2 (NF2, moesin-ezrin-radixin like (MERLIN) tumor suppressor)
- ABL1 (ABL proto-oncogene 1, non-receptor tyrosine kinase)
- MAPK8 (mitogen-activated protein kinase 8)
- IL6 (interleukin 6)
- FURIN (furin, paired basic amino acid cleaving enzyme)
- DCBLD2 (discoidin, CUB and LCCL domain containing 2)
- PDGFB (platelet derived growth factor subunit B)
- PDGFC (platelet derived growth factor C)
- LRP1B (LDL receptor related protein 1B)
- MIR34A (microRNA 34a)
- DRD4 (dopamine receptor D4)
- PDGFRB (platelet derived growth factor receptor beta)
- CXCR4 (C-X-C motif chemokine receptor 4)
- STAT3 (signal transducer and activator of transcription 3)
- SH2B3 (SH2B adaptor protein 3)
- FLT3 (fms related receptor tyrosine kinase 3)
- PDGFRA (platelet derived growth factor receptor alpha)
- TNF (tumor necrosis factor)
- ABL2 (ABL proto-oncogene 2, non-receptor tyrosine kinase)
